# ZNF580 (zinc finger protein 580)

Organism: Homo sapiens
Source: ChEA3 tissue library, upper GI
Content: genes co-expressed with the factor in samples of this tissue

Co-expressed genes (300):
SAMM50 CHN1 SNAP25 PIRT RPL21P47 AKR1B1P7 RP11-351O1.3 DAP3P1 NONOP2 RP11-1212A22.7 RPL7AP28 CFAP53P1 INTS4 MTCYBP12 RP11-433A19.2 PCDHA14 DYNC1I2 NPIPB7 RANP4 RP11-925D8.1 NDUFB6 RP11-312A15.3 ASPDH RP11-874G11.1 RP11-530A18.1
DLX5 RPL7P38 GRIK2 RP11-463D19.2 RP11-289K10.1 CDH9 MYEF2 CSNK1A1L SKIDA1 ZNF771 SYT1 ZFPL1 TMEM81 ZNF428 MARCKSL1 RPS26P54 ASMT NOL4L NICOL1 HOXB3 NXNL1 PSMB6 HSD17B10 SAMD14 PSMC1P5
OLFM2 RABAC1 TUBA1A RPS27P25 ARL3 SHISA4 FMN2 DCTN6 CXXC4 NUDT2 SMAP1 CENPS SPTBN4 SYNGR3 KRTCAP2 TMSB10 PPM1E FGF13 CD200 KCNH1 SEPTIN7P9 MIF NDUFB11 CAMK1G POLR1H
TH MLLT11 RND2 RAB1A EPHA10 FNBP1L TRIM26BP DNAJC24 RP11-124G5.1 NDUFB8 AC011380.8 BICD1 MAB21L1 GABARAPL2 RP3-514P16.1 SVBP POLR2G CHRFAM7A PRORY TMSB15B PTPMT1 RMDN2 CR392000.1 RP11-1415C14.3 RAB6B
IGLON5 ENO2 RP11-271K11.5 KCNIP4 NNAT KHDC1L NDUFB7 TUBB2B EXOC3L1 NDUFS5 RAP1GDS1 USP26 TIA1 COX20 AC018755.16 RTN3 MATN1 BEX3 SCG2 HAND2 RP11-715I4.1 PRPH BEX4 DISP3 CRABP1
CHRNA3 HOXD4 GDAP1 SNRPN SDHAF1 UCHL1 PFDN1 CNTNAP4 MCRIP1 NCOA7 SLC48A1 AC010733.5 MT-CO3 HMGB1P28 RTN1 NPPA MESP1 LAMTOR4 CADM2 DCX AC073900.4 PODXL2 TRNAU1AP NGRN NFU1P2
RWDD1 LOC102724594 NDUFB2 CHODL ZMIZ1 PHOX2B RAB17 ZNF726 CALM2 CHCHD2P6 RP11-629F19.1 PDIA2 ANK2 RBM4B HMSD KCNK2 CNRIP1 RP11-793H13.10 MMD MTND1P32 SYN1 PRDX5 SPSB4 CYP4F30P RPS15AP17
COX6A1 PDLIM5 MRPL18 GAP43 RP11-165H4.2 ATP6V1G1 F7 MYT1 MT-CYB SRP14 ELAVL3 SLIRP UBE2S NDUFAF2 AC010412.1 AC022405.1 FAXC PMP2 COPS9 NDUFC2-KCTD14 SLC25A41 TUSC1 ATP5PF CLASP2 NPDC1
RAMP1 PRR36 SPRY1 BEX2 SIRT1 STRA13 NYAP2 PLPPR5 RPS3P6 GPRIN1 EDF1 RPS26 RP11-1021N1.1 COX8A FAM218A RTN4 TUBB2A DTYMK DPP6 ODR4 H3-3A C1orf52 OFD1P6Y PTH2R ALOX15
SCG5 MRPL41 RPL17P49 LRRN2 HAGHL NOL7 ABCC13 NOL4 ATP5MJ DYNLRB1 KIF5A CELF3 MT-ATP6 JPH4 DYNLL1 GNA14 CADPS RP11-1267H10.2 ARSD PRPSAP1 SUCLG2P2 RBP1 LCMT1 PTMS VPS28
MANF NDUFA11 PLA2G5 ZC2HC1A BLOC1S2 KCNC1 TLE6 ANKRD29 SCOC CLIP3 DLGAP2 TMTC4 SAT2 MARCHF11 CPLX2 PPCS PIANP FXYD7 PEBP1 NDUFA7 GOPC MT-ND4 BCL7A BEX1 DCTN2
CELF5 BACC1 SLC7A4 ATCAY ZNF579 SAXO2 ZGLP1 TBC1D30 CFL1 TCEAL4 RP11-309L24.6 COX7A2 DYNLT1 MT-ND2 GABRB3 CNIH2 CHRNA2 TLX3 RP11-247I13.3 STMN2 CNOT6 ANAPC13 CBX3P1 CACNA1F PSMD8
